MP:0001700 abnormal embryo turning
Mus musculus, Enrichr library MGI Mammalian Phenotype 2017

Set type: genes associated with a phenotype

Genes (59):
- Strap (serine/threonine kinase receptor associated protein)
- Nodal (nodal growth differentiation factor)
- Srd5a3 (steroid 5 alpha-reductase 3)
- Sox17 (SRY (sex determining region Y)-box 17)
- Rad51d (RAD51 paralog D)
- Trim28 (tripartite motif-containing 28)
- Cdh2 (cadherin 2)
- Ovol2 (ovo like zinc finger 2)
- Krit1 (KRIT1, ankyrin repeat containing)
- Ift88 (intraflagellar transport 88)
- Ift38 (intraflagellar transport 38)
- Sp2 (Sp2 transcription factor)
- Smad5 (SMAD family member 5)
- Hand1 (heart and neural crest derivatives expressed 1)
- Smad1 (SMAD family member 1)
- Nr6a1 (nuclear receptor subfamily 6, group A, member 1)
- Kif3a (kinesin family member 3A)
- Smo (smoothened, frizzled class receptor)
- Cited2 (Cbp/p300-interacting transactivator, with Glu/Asp-rich carboxy-terminal domain, 2)
- Commd1 (COMM domain containing 1)
- Coq6 (coenzyme Q6 monooxygenase)
- Tdg (thymine DNA glycosylase)
- Hira (histone cell cycle regulator)
- Nphp3 (nephronophthisis 3 (adolescent))
- Hus1 (HUS1 checkpoint clamp component)
- Cep41 (centrosomal protein 41)
- Rfc1 (replication factor C (activator 1) 1)
- Kmt2b (lysine (K)-specific methyltransferase 2B)
- Zic3 (zinc finger protein of the cerebellum 3)
- Rttn (rotatin)
- Disp1 (dispatched RND transporter family member 1)
- Mks1 (MKS transition zone complex subunit 1)
- Pitx2 (paired-like homeodomain transcription factor 2)
- Bicral (BRD4 interacting chromatin remodeling complex associated protein like)
- Ndufs7 (NADH:ubiquinone oxidoreductase core subunit S7)
- Dph1 (diphthamide biosynthesis 1)
- Axin1 (axin 1)
- Opa1 (OPA1, mitochondrial dynamin like GTPase)
- Plpp3 (phospholipid phosphatase 3)
- Diaph3 (diaphanous related formin 3)
- Tmed2 (transmembrane p24 trafficking protein 2)
- G6pdx (glucose-6-phosphate dehydrogenase X-linked)
- Myc (Myc proto-oncogene, bHLH transcription factor)
- Bcor (BCL6 interacting corepressor)
- Tead1 (TEA domain family member 1)
- Stk11 (serine/threonine kinase 11)
- Kdm8 (lysine (K)-specific demethylase 8)
- Rbbp7 (retinoblastoma binding protein 7, chromatin remodeling factor)
- Cr1l (complement C3b/C4b receptor 1 like)
- Flt1 (FMS-like tyrosine kinase 1)
- Cpap (centrosome assembly and centriole elongation protein)
- Mthfd1l (methylenetetrahydrofolate dehydrogenase (NADP+ dependent) 1-like)
- Rdh10 (retinol dehydrogenase 10 (all-trans))
- Vangl2 (VANGL planar cell polarity 2)
- Pibf1 (progesterone immunomodulatory binding factor 1)
- Cripto (cripto, EGF-CFC family member)
- Dcps (decapping enzyme, scavenger)
- Asf1a (anti-silencing function 1A histone chaperone)
- Kif5b (kinesin family member 5B)
